FOXN3 (forkhead box N3)
Homo sapiens, ChEA3 tissue library, muscle

Content: genes co-expressed with the factor in samples of this tissue

Co-expressed genes (300):
NUDT3, CEP68, KIF1B, PDE4DIP, SVIL, ZBTB44, SMARCA2, BICRAL, MYBPC1, AC013461.1, USP13, TXLNB, MYPN, THRB, NR3C2, PPM1A, SETBP1, ZC3H6, EYA4, MYOM2, ZYG11B, MTMR3, UBR3, ANO5, CPEB3,
FHIP1A, GTF2IRD2B, C1orf21, ZFP3, VWA8, SOS2, TMCC1, MTMR10, GHR, PPP2R3A, ADCY2, ANKRD40, CIPC, ATP1A2, HLF, CMYA5, PPARA, DAPK2, NEU3, CLCN4, SATB1, DDI2, FHL1, KAT2B, MTUS1,
PATJ, BCL2, HOMER2, LIMCH1, SLCO5A1, KLHL31, LMOD2, AFF1, PCBD2, FBXO40, PYGO1, USP24, KIAA0408, CLASP1, NEB, MYOT, CACNA1S, PRKAA2, MLYCD, DIS3L, LRRC2, SYNM, RMND5A, ZNF438, TBX15,
LMOD3, KPNA4, SYNJ2BP, RNF144B, TRDN, SFMBT1, PPP1R3A, SAR1B, NRAP, ATOSA, ZNF41, SIX4, TNRC6C, ZNF33A, TRIM72, LONRF2, MAP4, USP25, CLASP2, NDUFS1, EEF2K, KIAA1217, PLA2G4C, SLC7A2, GPHN,
CUL5, KBTBD12, NXPE3, RASGRP3, SOX6, PALMD, FXR1, RRAGD, GCFC2, RP11-766F14.2, KALRN, SPPL2A, USF3, TACC2, PLCL2, SLC49A4, ASB11, CASTOR3P, SRL, EZH1, RPS6KA3, CLIP1, RALGAPA2, EXOC6, PDLIM3,
ANKRD39, CNOT4, FSD2, DTNA, TBC1D4, MYOM3, FEM1A, RCOR3, RYR1, F8, ZFYVE9, PRKCQ, TIMM23B, NR1D2, PER3, LRRC30, ESR1, B3GALNT2, PLCL1, CECR2, SHE, NFIA, PM20D2, C10orf71, AMPD1,
PTPN3, ZXDC, KIAA0232, OTUD7B, CACNA2D3, RORA, DET1, MBNL1, PPM1L, SESN1, CASQ1, ASB14, HECTD1, PPP3CC, FYCO1, FILIP1L, ANK2, KLHL41, SSH2, PCM1, SSPN, MPP7, BRD10, FBXO34, ASB8,
EPHB1, DPP8, DEPTOR, ATP8A1, STAT5B, TDRD3, CH17-472G23.4, TP63, PDE7A, RBFOX1, PER2, EPM2A, ASB4, CEP85, FOXJ3, KIF13A, TMEM170B, CLPX, ARK2N, COQ7, VEZF1, UBE3A, TAPT1, ARIH2, LARP4B,
MAVS, SLC47A1, DCAF8, MAP2K6, OTUD4, ZBTB16, ROCK2, CUL4A, UBOX5, PCMTD1, SLC16A10, JPH1, PRKN, RPP14, ABCB4, REV1, PRKAR2A, USP38, CAMK2A, ZNF423, CAND2, BOLL, INSR, MYLIP, PKIA,
BKGD, PFKM, HIVEP2, PRKG1, WWP1, MAF, ENAM, N4BP2L1, DMD, EGLN1, UBR2, GIMAP8, UBE2G1, DIP2C, HMCN2, CCSER2, GPD1L, PAIP2B, PYGM, COQ8A, KANSL3, ZBTB18, SORBS1, KLHL33, VPS13D,
AGL, CA3, CD38, TTN, PRDM2, APPL1, TRAK1, SMYD4, FBXL17, PTPRB, ACSS1, PTGR3, FBXO31, PTPN4, STX17, NDRG2, FAM13C, GANC, CLIC5, TADA2B, CLTCL1, SP4, USP31, VAPB, DMAC2L,
EGF, ZNF25, AMOTL1, PHTF2, TUT4, CRY2, KIF16B, TMLHE, VWF, PPP1R3B, HERC1, SCN4A, SYNPO2, USO1, GIGYF2, LRRC37A2, NAA30, PADI2, KLHL24, MARF1, ALDH1L1, MID2, FBXO32, DCAF6, CAMK2G
